Organism: Canis lupus familiaris
Source: Gene Ontology annotations
Aspect: molecular function
Evidence codes: IEA electronic annotation

Genes annotated directly (2):
- SLC6A1 (solute carrier family 6 member 1): enables, IEA
- SLC6A6 (solute carrier family 6 member 6): enables, IEA

Further genes annotated to more specific terms (5):
- SLC6A8 (solute carrier family 6 member 8)
- SLC6A11 (solute carrier family 6 member 11)
- SLC6A13 (solute carrier family 6 member 13)
- SLC6A12 (solute carrier family 6 member 12)
- SLC32A1 (solute carrier family 32 member 1)

GO term: gamma-aminobutyric acid transmembrane transporter activity
Enables the transfer of gamma-aminobutyric acid from one side of a membrane to the other. Gamma-aminobutyric acid is 4-aminobutyrate (GABA).
Identifier: GO:0015185
Synonyms: 4-aminobutanoate transporter activity; 4-aminobutyrate transporter activity; GABA transporter activity
Parent terms: is a amino acid transmembrane transporter activity; is a carboxylic acid transmembrane transporter activity
Child terms with annotated genes: gamma-aminobutyric acid:sodium:chloride symporter activity (6); gamma-aminobutyric acid:proton antiporter activity (1)
